Organism: Homo sapiens
Source: Harmonizome
Protein domains predicted for gene products based on sequence similarity to known domain signatures

CACNA1S (Voltage-dependent calcium channel, L-type, alpha-1S subunit)
NDUFB8 (NADH dehydrogenase [ubiquinone] 1 beta subcomplex subunit 8)
BATF (Basic leucine zipper transcriptional factor ATF-like)
AOC1, AOC2, AOC3 (Copper amine oxidase)
FBXO22 (FIST C domain)
DHH, IHH, SHH (Hedgehog signalling/DD-peptidase zinc-binding domain)
TMEM237 (Transmembrane protein 237)
RPS24 (Ribosomal protein S24e)
PMS2 (DNA mismatch repair protein Pms1/Pms2)
RPA2, RPA4 (Replication factor A protein 2)
TAAR1, TAAR2, TAAR5, TAAR6, TAAR8, TAAR9 (Trace amine associated receptor family)
GTF2F1 (Transcription initiation factor IIF, alpha subunit)
IDNK, THNSL1 (Shikimate kinase/Threonine synthase-like 1)
NDUFS3 (NADH:ubiquinone oxidoreductase, 30kDa subunit, conserved site)
MED20 (Mediator complex, subunit Med20)
CHMP1A (Charged multivesicular body protein 1a)
RPAIN (RPA-interacting protein, C-terminal domain)
DHFR, DHFR2 (Dihydrofolate reductase-like domain)
HELB (UvrD-like helicase C-terminal domain)
IER3IP1 (Yos1-like)
CTBP1, PHGDH, UBA5 (D-isomer specific 2-hydroxyacid dehydrogenase, NAD-binding domain conserved site 1)
WASL (Neural Wiskott-Aldrich syndrome protein)
PRPF8 (Pre-mRNA-processing-splicing factor 8, U5-snRNA-binding)
PI3 (Trappin protein transglutaminase-binding repeat)
PPIP5K1 (Inositol hexakisphosphate and diphosphoinositol-pentakisphosphate kinase 1)
TCF25 (Transcription factor 25)
BBX (HMG box transcription factor BBX, domain of unknown function DUF2028)
ZNF446 (Zinc finger protein 446)
HIBADH (3-hydroxyisobutyrate dehydrogenase-related, conserved site)
TATDN1, TATDN2, TATDN3 (TatD family)

Collection: InterPro Predicted Protein Domain Annotations
